Set: rbbp6
Organism: Homo sapiens
Source: Harmonizome dataset GeneRIF Biological Term Annotations
Set type: biological term
Association: gene-biological term associations from literature-supported statements describing functions of genes
Measurement: association by literature curation
retinoblastoma binding protein 6. The retinoblastoma tumor suppressor (pRB) protein binds with many other proteins. In various human cancers, pRB suppresses cellular proliferation and is inactivated. Cell cycle-dependent phosphorylation regulates the activity of pRB. This gene encodes a protein which binds to underphosphorylated but not phosphorylated pRB. Multiple alternatively spliced transcript variants that encode different isoforms have been found for this gene. [provided by RefSeq, Jul 2008] (NCBI Entrez Gene Database, 5930)

Genes (2):
- RBBP6 (RB binding protein 6, ubiquitin ligase)
- YBX1 (Y-box binding protein 1)
